Organism: Homo sapiens
Source: Harmonizome dataset COSMIC Cell Line Gene CNV Profiles
Set type: cell line
Association: gene-cell line associations by copy number variation of gene across cell lines
Measurement: copy number variation by microarray

Low copy number (7):
- CDK11A (cyclin dependent kinase 11A)
- CDK11B (cyclin dependent kinase 11B)
- SLC35E2A (solute carrier family 35 member E2A (pseudogene))
- MMP23A (matrix metallopeptidase 23A (pseudogene))
- IGHD (immunoglobulin heavy constant delta)
- IGHG1 (immunoglobulin heavy constant gamma 1 (G1m marker))
- MIR650 (microRNA 650)

Gene list: WSU-NHL
